# Abce1

Organism: Mus musculus
Source: miEAA, miRTarBase mature

microRNAs (6):
- mmu-miR-18a-5p
- mmu-miR-18b-5p
- mmu-miR-1955-3p
- mmu-miR-363-5p
- mmu-miR-3964
- mmu-miR-541-5p
